Organism: Danio rerio
Source: Gene Ontology annotations
Aspect: molecular function
Evidence codes: IEA electronic annotation; ISS sequence or structural similarity

Genes annotated directly (2):
- fitm1l (fat storage inducing transmembrane protein 1, like): enables, ISS
- fitm2 (fat storage inducing transmembrane protein 2): enables, ISS

Genes annotated directly: enables, IEA (68):
- prkcea (protein kinase C, epsilon a)
- cdc42bpab (CDC42 binding protein kinase alpha (DMPK-like) b)
- citb (citron rho-interacting serine/threonine kinase b)
- cita (citron rho-interacting serine/threonine kinase a)
- rassf3 (Ras association domain family member 3)
- kmt2a (lysine methyltransferase 2A)
- prkd1 (protein kinase D1)
- cdc42bpb (CDC42 binding protein kinase beta (DMPK-like))
- prkcdb (protein kinase C, delta b)
- arhgef2a (Rho/Rac guanine nucleotide exchange factor 2a)
- pdzd8 (PDZ domain containing 8)
- dgkg
- vav3a (vav guanine nucleotide exchange factor 3a)
- dgkh
- unc13c (unc-13 homolog C (C. elegans))
- rock2b (rho-associated, coiled-coil containing protein kinase 2b)
- prkd2 (protein kinase D2)
- arhgap45b (Rho GTPase activating protein 45b)
- arhgef2b (Rho/Rac guanine nucleotide exchange factor 2b)
- arhgap29a (Rho GTPase activating protein 29a)
- braf (B-Raf proto-oncogene, serine/threonine kinase)
- dgkab
- tns2a (tensin 2a)
- prkcab (protein kinase C, alpha, b)
- unc13ba (unc-13 homolog Ba (C. elegans))
- arhgap45a (Rho GTPase activating protein 45a)
- prkcg (protein kinase C, gamma)
- unc13a (unc-13 homolog A (C. elegans))
- rasgrp2 (RAS guanyl releasing protein 2 (calcium and DAG-regulated))
- prkcaa (protein kinase C, alpha, a)
- def8 (differentially expressed in FDCP 8 homolog)
- arhgef28a (Rho guanine nucleotide exchange factor 28a)
- dgke
- prkd3 (protein kinase D3)
- chn2 (chimerin 2)
- ksr2 (kinase suppressor of ras 2)
- arhgef18b (Rho/Rac guanine nucleotide exchange factor 18b)
- tns1b (tensin 1b)
- myo9ab (myosin IXAb)
- dgkaa
- tns1a (tensin 1a)
- prkchb (protein kinase C, eta, b)
- rasgrp4 (RAS guanyl releasing protein 4)
- rock1 (Rho-associated, coiled-coil containing protein kinase 1)
- akap13a (A-kinase anchoring protein 13a)
- stac (SH3 and cysteine rich domain)
- rassf5 (Ras association domain family member 5)
- ksr1b (kinase suppressor of ras 1b)
- prkceb (protein kinase C, epsilon b)
- tns2b (tensin 2b)
- si:dkey-172j4.3 (si:dkey-172j4.3)
- raf1b (Raf-1 proto-oncogene, serine/threonine kinase b)
- si:ch1073-416j23.1 (si:ch1073-416j23.1)
- gmip (GEM interacting protein)
- cdc42bpaa (CDC42 binding protein kinase alpha (DMPK-like) a)
- prkd4 (protein kinase D4)
- vav2 (vav guanine nucleotide exchange factor 2)
- akap13b (A-kinase anchoring protein 13b)
- prkcq (protein kinase C, theta)
- unc13bb (unc-13 homolog Bb (C. elegans))
- vav3b (vav guanine nucleotide exchange factor 3b)
- myo9bl (myosin IXb-like)
- ksr1a (kinase suppressor of ras 1a)
- raf1a (Raf-1 proto-oncogene, serine/threonine kinase a)
- myo9b (myosin IXb)
- rock2a (rho-associated, coiled-coil containing protein kinase 2a)
- dgkb
- vav1 (vav guanine nucleotide exchange factor 1)

GO term: diacylglycerol binding
Binding to a diacylglycerol, a diester of glycerol and two fatty acids.
Identifier: GO:0019992
Parent terms: is a lipid binding
